GO term: epithelial to mesenchymal transition involved in cardiac fibroblast development
Species: Rattus norvegicus
Database: Gene Ontology annotations
Description: A transition where an epicardial cell loses apical/basolateral polarity, severs intercellular adhesive junctions, degrades basement membrane components and becomes a migratory mesenchymal cell that will mature into a cardiac fibroblast.
Identifier: GO:0060940
Parent terms: is a cardiac epithelial to mesenchymal transition; part of epicardium-derived cardiac fibroblast cell development
Aspect: biological process
Evidence codes: IDA direct assay; IGI genetic interaction; ISO sequence orthology

Genes annotated directly (3):
- Mir21 (microRNA 21): involved in, IDA (occurs in epicardium of ventricle) PMID:23441172; ISO
- Pdcd4 (programmed cell death 4): involved in, IGI with RNAcentral:URS000039ED8D_10116 (occurs in epicardium of ventricle) PMID:23441172
- Spry1 (sprouty RTK signaling antagonist 1): involved in, IGI with RNAcentral:URS000039ED8D_10116 (occurs in epicardium of ventricle) PMID:23441172
